microRNA set: GO0030866 cortical actin cytoskeleton organization
Species: Homo sapiens
Database: miEAA, miRWalk GO mature

microRNAs (41):
hsa-let-7b-5p, hsa-miR-1-3p, hsa-miR-103a-3p, hsa-miR-10a-5p, hsa-miR-122-5p, hsa-miR-1226-3p, hsa-miR-1229-3p, hsa-miR-124-3p, hsa-miR-128-3p, hsa-miR-132-3p, hsa-miR-148b-3p, hsa-miR-149-5p, hsa-miR-155-5p, hsa-miR-16-5p, hsa-miR-17-5p, hsa-miR-181a-5p, hsa-miR-186-5p, hsa-miR-193b-3p, hsa-miR-196a-5p, hsa-miR-197-3p, hsa-miR-21-5p, hsa-miR-222-3p, hsa-miR-223-3p, hsa-miR-24-3p, hsa-miR-25-3p,
hsa-miR-30a-5p, hsa-miR-320a-3p, hsa-miR-320b, hsa-miR-331-3p, hsa-miR-335-5p, hsa-miR-342-3p, hsa-miR-34a-5p, hsa-miR-375-3p, hsa-miR-423-3p, hsa-miR-423-5p, hsa-miR-484, hsa-miR-760, hsa-miR-877-3p, hsa-miR-92a-3p, hsa-miR-92b-3p, hsa-miR-93-5p
